Hirsutism
Homo sapiens, Enrichr library DisGeNET

Set type: genes associated with a disease
Resource: https://www.disgenet.org

Genes (63):
ADAMTS2, AGPAT2, AIP, ARSB, ARX, ASXL1, BBS1, BBS4, BCL11B, BMP15, BSCL2, CACNA1G, CAV1, CCBE1, CDK5, CREBBP, CYP11B1, DHX30, EP300, ERCC6, FGFR2, FLNA, FRMD4A, FSHR, GNS,
GUSB, H6PD, HGSNAT, IDUA, KCNH1, KDM6A, KMT2D, LMNA, LRPPRC, MKKS, MMP2, NAGLU, NANS, NIPBL, NOTCH2, NR3C1, OFD1, PAPSS2, POMC, PPARG, PPP1R3A, PRKACA, PRKAR1A, RIN2, SDCCAG8,
SETD2, SGSH, SHROOM4, SMC1A, SMC3, SRCAP, TAF6, UBE2A, USP8, VPS33A, WAC, WDR81, WNT4
